ZNF732 (zinc finger protein 732)
Homo sapiens, ChEA3 tissue library, upper GI

Content: genes co-expressed with the factor in samples of this tissue

Co-expressed genes (300):
RP11-228G3.1, RP11-187C18.3, AC003006.7, SRMP2, RP11-153M3.1, PDE6C, CTD-2561J22.2, HMGB2, RP1-95L4.4, RP11-481K16.2, SNRPEP5, RPSAP49, HSPE1P4, RP13-580B18.1, UBB, TMEM237, SHCBP1, WI2-2373I1.1, RP11-279E1.1, P2RY4, LARP1BP3, RPS7P7, ESPNP, MTATP6P3, HNRNPA3P4,
PGM5P4, NOSTRIN, ZNF215, AC006195.2, CTXN3, VN1R82P, RP11-501C14.7, ZNF492, FTH1P5, CTC-303L1.1, GPRIN2, PRSS40A, RP11-831H9.11, CENPE, RPL21P116, CCR12P, NCR1, LYPLAL1, RUMY4, RPL35AP15, ZNF33A, CT45A2, XX-CR54.1, PRR11, RD3,
RP11-690G19.4, PRDM12, UBE2C, EFCC1, MXD3, RP11-297B17.2, CORO7, POU4F2, RP11-492I2.1, CTB-31N19.4, RP11-90P5.1, ZNF823, ZXDB, RPL36AP33, RP11-555K12.1, H1-1, HSP90AA6P, BORCS7-ASMT, RP11-526K21.2, CDKN3, RHEBP1, CIT, ARL4AP2, RP11-118H4.1, HJURP,
CDCA3, RPL12P44, WI2-89927D4.1, OOEP, CSDC2, KIF2C, CEP85, LLNLR-285B5.1, AOX3P, RP11-927P21.5, PPP1R3A, TCERG1L, RP11-336N8.3, TPRKB, BARD1, STC1, CDK1, RPL12P13, KIF18A, PSRC1, RPL31P54, COL6A4P2, CHML, CDCA4, OSGEP,
MAD2L1, CTD-2576F9.1, AC005262.4, CKS2, KIAA1549L, SPC25, PAX4, ZNF597, SGO2, RAD51AP1, KDM8, CTC-554D6.1, MCHR1, RTKN2, RPL5P3, TUBA5P, CENPF, RPL9P32, RP11-188C12.2, RP11-745A24.2, FAM221B, NKPD1, RPS4XP9, RPL12P36, SIGLECL1,
CTD-2587H24.1, TMEM183A, ZNF98, SMC4, SLC39A13, RP5-937E21.8, MAP7D3, GPATCH3, NDC80, ARMCX6, ATP5PBP1, LIN7A, RP11-1099M24.8, RPL22P19, GTSE1, ATG4C, BRPF1, RP11-567G24.1, SLC47A1, HTR5A, RPS15AP36, CTD-2282P23.1, MTND5P24, NOL8P1, RPL7P57,
SSX6P, HCN1, ZNF181, SCML2P1, HNRNPA1P43, ATP6V0E1P1, RP11-61G24.1, KIFC1, FAM27D1, ZNF863P, TCEANC2, RP11-550C4.4, TUBB1, NDE1, SNX3, RP11-23E10.4, TUSC1, OR7E13P, ARHGAP11A, CREB5, CATSPERT, RPL7P36, CD8B, AASS, CDC7,
RP11-432B6.3, ZFP37, RP11-111F16.2, TOP2A, PTTG1, NUSAP1, H4C3, SETP12, FBLN7, MTERF3, LIAS, CYP21A1P, A1CF, NUP210L, GABRR3, CDCA5, ITFG2, INTS13, CTD-3105H18.14, FANCD2OS, RPL32, CALCR, PSPC1, GPR61, PHF3,
RP11-313P13.4, CNTNAP5, BCL2L12, FEZF1, ERI1, GPSM2, SNUPN, H4C15, H2BC13, ATP1B1P1, IL11, AC110299.5, TNFSF4, RP11-195B21.3, HDAC8, ZNF85, SPIN2B, EXOSC9, NLGN4X, RP11-23F23.3, KIF15, HEY2, C10orf88, ANKRD33, HMGB1,
SIX2, ING1, TMEM150C, HMCES, STK38L, RP3-393E18.1, UBE2V1P2, CTD-2013N17.1, HMGB3, RPL21P42, FAM178B, SCAND3P1, CCDC77, CTC-484M2.1, UBE2T, LSMEM1, ARHGAP24, FOXI3, HSPB9, FBXO4, CASKIN1, RPS27AP2, EYA4, ANO3, CCNB1,
MEX3D, ZNF876P, PEX13, COX19, NUP35, RP11-820K3.2, CKAP2, BOD1, KIF20A, TREH, CTCF, EIF1B, RIOK2, ART5, POMK, CENPN, DHX34, RAB24, DNA2, VIPR2, RGS3, RP11-305M3.2, MICB, SAMTOR, CRYGD,
BTNL2, ACOX2, RBMX2P3, CCDC73, GEMIN2, AC004381.6, ARHGAP42P5, TAS2R64P, TAF9, COIL, ZNF658, PPP3R2, C1QTNF5, NBPF17P, RP11-115A15.2, RP13-395E19.4, HNRNPA1, RPL7P26, TMEM132E, DNAH6, ARID4A, CENPU, KLHL27, CLMB, DLGAP5
